PMC6688518-medscimonit-25-5700.nxml--TEC TEC
Homo sapiens, Enrichr library Rummagene kinases

Study: PMC6688518
Set type: gene sets mined from supplementary tables of open-access papers
Resource: https://rummagene.com/

Genes (33):
ZMPSTE24, CASP3, TPH1, HRAS, TYROBP, HS6ST1, ACTG2, SH3BP2, S1PR1, PROK2, LGR4, CA10, STAT5A, RPL5, RIN2, CST3, XPA, CYLD, B4GALT7, FUT7, GHR, CRTAP, NOG, SERPINA12, CAVIN1,
IRF8, INPP5D, MT-ND5, TCIRG1, TGIF2, SLC26A2, CCKBR, LMNB2
